Organism: Homo sapiens
Source: Enrichr library ChEA 2022
Set type: target genes near binding peaks of a transcription factor in ChIP experiments
Resource: https://maayanlab.cloud/chea3/

Genes (399):
ATP6V0A1, DBNDD2, STC2, PPP6R3, LENG1, CCND3, ZWILCH, SSTR4, MLLT10, ITSN1, PTGER1, MYO7A, FLII, NHSL3, CLC, ITGA8, RUFY1, SPR, ACACA, ATAT1, GNL1, CNOT3, ZSCAN23, STOML2, DNAL4,
RIPK1, PIGS, NBPF1, SEC14L6, SDHB, TMEM143, GORASP2, ZFYVE21, TOP2A, TMEM154, YARS1, ENDOG, SLC25A22, SUMF1, TNP2, FCER1A, RALGDS, MAP1S, TTLL3, GNB3, SPATA21, NEBL, SLC29A2, CFHR4, SRSF5,
CDYL, TP53INP2, PLIN3, DTX4, MPPE1, SMARCE1, GPKOW, TRIM4, TMEM94, MUC4, HTR3B, CHMP2A, CDC25B, KIF2A, TLK1, REST, TMEM273, USP48, WWC3, GABPB1, CREBL2, SLC24A4, CSF2, RPS24, SRP72,
CLK1, ADAMTSL2, TUBGCP4, MYL12A, ZNF347, AHNAK2, GDPD5, WRNIP1, ACACB, HOOK2, LRRC55, TTYH2, TDRD10, FBXO31, ANO1, DAO, TMEM9, CAMKK2, DDX42, FAM53A, CDH11, GOLGA6B, MSN, CACNB2, NAALADL1,
MAMSTR, PAOX, NUCB1, ZC3H14, FXR1, PRSS16, WBP1L, GRAP2, TCAP, UTP14A, PGPEP1, PRG2, NRDE2, OR6C75, AP2M1, WASF2, ADRB3, ACSL1, LPAR6, DIRAS1, THRAP3, MAD1L1, BCL6B, STK11, KIF26A,
CLPS, LRRFIP1, SLC75A1, CMPK2, MAP3K6, IGLON5, RCC1, PF4, EFR3A, MBNL2, VASP, PGAP2, TIMM13, GUCA1A, ARCN1, MANSC1, ARHGEF1, FBXO6, UEVLD, UBE2G1, NADK, PIWIL4, SACK1G, RRP1, ACSS2,
GSN, ORC2, LYPLA2, DCC, IGLL5, NBPF6, USP49, CCDC61, MDM4, CCDC6, CARD14, APEX1, SPNS3, RGPD5, AHRR, LELP1, RYR1, NLRP11, KRIT1, LTV1, SCML4, NBPF8, PA2G4, ARHGEF10, ZNF41,
SCRG1, CLIC4, PSD, KCNIP2, HSH2D, CD4, DSCAM, MED24, AWAT2, GOLGA6D, CIDEC, PI16, STK38, GCLC, CSGALNACT2, MSRA, FOXJ1, CLIC5, RBFOX3, LSP1, ARID1A, JMJD1C, ARHGDIG, ZBED8, NIF3L1,
NUP153, TSHZ2, EHD1, SH3RF2, CCL16, SHKBP1, TG, RCCD1, LRRC37A3, PDE4C, PPARD, CUX1, GNA11, MACROH2A1, OR1F1, NUDT3, TMEM219, ADAMTS7, WNK1, SLC27A5, FAM110D, OR52K2, AKAP11, AQP10, LINGO4,
SHARPIN, KCNA3, ZCWPW1, SLC4A8, MYSM1, ZNF225, PSMC3IP, ZC3H18, MTO1, HSPG2, EPDR1, DPT, ZNF19, AEN, VAMP2, POLE3, SP100, ZNF615, TRIM71, TMEM209, LRRC37A2, NBPF14, FGD2, QTMAN, NUDCD1,
CALHM1, DEK, CNTN2, KSR1, GPR162, RNASEH2B, CCDC120, MYB, PAQR7, MRPL16, IQSEC1, OR4K14, ZNF614, ZDHHC3, LAMC1, EML3, UBXN4, SMIM20, WFIKKN1, MUCL3, SEL1L3, ABCB9, NFASC, IRAK2, ARSJ,
FGF12, BID, UBE2S, ZBTB7B, PPP4C, B3GNT3, OR10H2, RAB1B, DNTTIP2, GADD45GIP1, EEF2K, CCL1, SLC17A7, TLR7, SYNRG, ZNF555, CDC42BPA, FNDC5, REXO1, MTRF1, FRMPD2, ECSCR, BRD4, DLX2, CDK11B,
KCP, HID1, FKBP9, KCNJ15, MMP11, IRF5, GTF2IRD1, MRPL54, CD70, TMEM259, RNF41, FUT2, NFATC3, DENND3, NSG1, TESK2, MPC1, GAREM2, MAP3K13, DOK2, SMPDL3A, PCM1, SHBG, GDPD1, CAPG,
NDUFC1, VPS13A, RPF2, ZNF33A, DUSP11, NECTIN1, CARD8, EVI5L, OR10H4, PGLYRP1, CLVS1, SLC6A2, SLC6A6, EN2, SEPTIN10, KCNH4, POR, MRPS18B, NTN1, DPM2, MROH1, CLINT1, LOXL1, CREB3L1, ZNF706,
CREM, AKNAD1, CLASP1, CBFB, FAM107B, POU2F1, ESR2, FAM161B, NPIPB3, LIMS1, SNX21, CDH23, HPCAL1, MTRR, SYBU, S100P, COXFA4, SLC7A8, DHRS11, PLIN4, GRIN2D, TGFBI, PYHIN1, TARP, TPCN2,
EIF4G3, ENO2, TGIF1, EXOC7, DAND5, TAFA5, ZMAT3, CD58, NRBP1, ITPRIP, TIFAB, HRNR, SF1, EGFL7, KCNE3, EMSY, CUZD1, AMZ1, SUFU, LCN6, VOPP1, ABCA7, PRSS3, PRAG1

Gene list: RUNX1 22343733 ChIP-Seq Kasumi1 Human PeriphBlood AML
Study: PMID:22343733
